# BIOCARTA_RB_PATHWAY

Organism: Homo sapiens
Source: MSigDB C2, Enrichment Map gene sets

Genes (9):
- MYT1 (myelin transcription factor 1)
- CDK4 (cyclin dependent kinase 4)
- CDK1 (cyclin dependent kinase 1)
- CHEK1 (checkpoint kinase 1)
- RB1 (RB transcriptional corepressor 1)
- CDK2 (cyclin dependent kinase 2)
- CDC25B (cell division cycle 25B)
- ATM (ATM serine/threonine kinase)
- WEE1 (WEE1 G2 checkpoint kinase)
